Organism: Drosophila melanogaster
Source: FlyBase gene groups

Members (1):
- MFS16 (Major Facilitator Superfamily Transporter 16)

Gene group: Slc37 family of phosphosugar/phosphate exchangers (SLC37)
Identifier: FBgg0000687
Parent terms: subgroup of Transmembrane carrier proteins (SLC)
